Organism: Rattus norvegicus
Source: Rat Genome Database disease ontology annotations
Evidence codes: ISO sequence orthology; ISS sequence or structural similarity

Genes annotated directly (2):
- Pah (phenylalanine hydroxylase): ISO from ClinVar PMID:10196714
- Pts (6-pyruvoyl-tetrahydropterin synthase): ISO from CTD; ISO from OMIM; ISO from ClinVar PMID:10220141; 1 more

Disease: BH4-deficient hyperphenylalaninemia A
A tetrahydrobiopterin (BH4)-deficient hyperphenylalaninemia that is characterized by hyperphenylalaninemia, depletion of the neurotransmitters dopamine and serotonin, and progressive cognitive and motor deficits that has material basis in autosomal recessive inheritance of mutation in the gene encoding 6-pyruvoyl-tetrahydropterin synthase (PTS) on chromosome 11q23.1.
Identifier: DOID:0090106
Synonyms: 6-pyruvoyl-tetrahydrobiopterin synthase deficiency; 6-pyruvoyl-tetrahydropterin synthase deficiency; HPABH4A; Hyperphenylalaninemia, BH4-Deficient, Type A; Hyperphenylalaninemia due to 6-pyruvoyltetrahydropterin synthase deficiency; PTS Deficiency
Parent terms: is a autosomal recessive disease; is a tetrahydrobiopterin (BH4)-deficient hyperphenylalaninemia; is a phenylketonuria
